Organism: Homo sapiens
Source: Gene Ontology annotations
Aspect: biological process
Evidence codes: IEA electronic annotation; ISS sequence or structural similarity

Genes annotated directly (1):
- PML (PML nuclear body scaffold): involved in, ISS; IEA

Further genes annotated to more specific terms (16):
NOS1 GRIN1 CALCA EPO CD4 P2RX5 TMBIM6 P2RX4 ASPH CAV1 ADCYAP1R1 P2RX3 P2RX2 PLA2G1B P2RX7 TRPC3

GO term: regulation of calcium ion transport into cytosol
Any process that modulates the rate of the directed movement of calcium ions into the cytosol of a cell. The cytosol is that part of the cytoplasm that does not contain membranous or particulate subcellular components.
Identifier: GO:0010522
Parent terms: is a regulation of cellular localization; is a regulation of biological quality; is a regulation of calcium ion transmembrane transport
Regulates: regulates calcium ion transport into cytosol
Child terms with annotated genes: negative regulation of calcium ion transport into cytosol (4); positive regulation of calcium ion transport into cytosol (12)
